Organism: Candida albicans SC5314
Source: Gene Ontology annotations
Aspect: molecular function
Evidence codes: IBA biological aspect of ancestor

Genes annotated directly (3):
- AYR1: enables, IBA
- CAALFM_C304350CA (uncharacterized protein): enables, IBA
- AYR2 (Ayr2p): enables, IBA

GO term: acylglycerone-phosphate reductase (NADP+) activity
Catalysis of the reaction: 1-hexadecanoyl-sn-glycero-3-phosphate + NADP+ = 1-hexadecanoylglycerone 3-phosphate + H+ + NADPH.
Identifier: GO:0000140
Synonyms: 1-acyldihydroxyacetone-phosphate reductase activity
Parent terms: is a oxidoreductase activity, acting on the CH-OH group of donors, NAD or NADP as acceptor
